# mating projection morphology: abnormal

Organism: Saccharomyces cerevisiae S288C
Source: Saccharomyces Genome Database phenotype annotations

The outward appearance or shape of the mating projection.

Genes whose perturbation gives this phenotype (31):
- KIC1 (putative serine/threonine protein kinase KIC1): null, classical genetics, alpha-factor, form broader and less pronounced mating projections than wild-type cells PMID:12972564
- BIL2 (Bil2p): null, classical genetics, α-factor (100μM), prematurely form second and a third mating projections after exposure to high concentrations of α-fa PMID:38656798
- ROM2 (Rho family guanine nucleotide exchange factor ROM2): null, classical genetics, permissive temperature (30°C), shmoos are very small and broad PMID:9348527
- FUS2 (Fus2p): null, classical genetics, alpha-factor, mating projections grow to greater lengths than wild type, as growth termination is delayed PMID:14734532
- LCB1 (serine C-palmitoyltransferase LCB1): conditional, classical genetics, permissive temperature (24°C), membrane lipid rafts fail to cluster at shmoo tips PMID:16769822
- FIG2 (Fig2p): null, classical genetics, hyperpolarized mating projections form, often narrower and longer than in wild type cells; results i PMID:9456310
- HBT1 (Hbt1p): null, classical genetics, shmooing defects; form rounded or peanut-shaped morphology PMID:11923536
- CBK1 (serine/threonine protein kinase CBK1): null, classical genetics, alpha-factor, only 8% of mutant cells form mating projections; majority of cells form small surface bumps PMID:11259593; null, classical genetics, alpha-factor, form broader and less pronounced mating projections than wild-type cells PMID:12972564
- MOB2 (Mob2p): null, classical genetics, alpha-factor, form broader and less pronounced mating projections than wild-type cells PMID:12972564
- CCW12 (Ccw12p): null, classical genetics, shmoos are rounder and less polarized than wild-type; increase in mating-induced cell death from 1%  PMID:21320323
- HUB1 (ubiquitin-like protein HUB1): null, classical genetics, shmooing defects; form rounded or peanut-shaped morphology PMID:11923536
- MSB3 (Rab GTPase-activating protein MSB3): null, classical genetics, alpha-factor (1μM), increased formation of irregular mating projections, including hammerhead projections with a broad r PMID:35134079
- MSB4 (Rab GTPase-activating protein MSB4): null, classical genetics, alpha-factor (1μM), increased formation of irregular mating projections, including hammerhead projections with a broad r PMID:35134079
- AXL2 (Axl2p): null, classical genetics, alpha-factor, site of projection formation is at the pole distal from the previous bud scar, rather than adjacent  PMID:8846915
- BEM1 (phosphatidylinositol-3-phosphate-binding protein BEM1): conditional, classical genetics, permissive temperature (30°C), defective mating projection formation and actin polarization; partially restored with a 10-fold incr PMID:11927541
- FIG4 (phosphatidylinositol-3,5-bisphosphate 5-phosphatase): null, classical genetics, fewer medium and large sized polarized cells; mating projection tips often broader and less focused PMID:9456310
- SPA2 (Spa2p): null, classical genetics, mating projections are more rounded than wild type PMID:9443897; null, classical genetics, alpha-factor, initiation and termination of mating projection formation is delayed; projections are 60% wider and  PMID:14734532; null, classical genetics, alpha-factor (1μM), fewer, less polarized actin cables and less pronounced polarized actin puncta (actin patches) that c PMID:35134079; 7 more
- SEC3 (GTP-Rho binding exocyst subunit SEC3): null, classical genetics, alpha-factor, mating projections were predominantly rounded rather than pointed and Sec4p was not concentrated at  PMID:12960429
- SEC15 (Rab GTPase-binding exocyst subunit SEC15): conditional, classical genetics, elevated temperature (37°C) | alpha-factor, decreased formation of mating projections PMID:19477927
- TAO3 (Tao3p): null, classical genetics, alpha-factor, form broader and less pronounced mating projections than wild-type cells PMID:12972564
- FUS1 (Fus1p): null, classical genetics, alpha-factor, mating projections grow to greater lengths than wild type, as growth termination is delayed PMID:14734532
- BNI1 (formin BNI1): null, classical genetics, alpha-factor, severe defect in mating projection formation; form broader and less pronounced projections than wild PMID:12972564; null, classical genetics, alpha-factor, initiation and termination of mating projection formation is delayed; projections are 60% wider and  PMID:14734532; reduction of function, classical genetics, alpha-factor (1μM), predominantly irregular mating projections that are broader and larger than wt in pheromone treated  PMID:35134079; 3 more
- BEM3 (GTPase-activating protein BEM3): null, classical genetics, alpha-factor, shorter initiation period for mating projection formation PMID:14734532
- SPH1 (Sph1p): null, classical genetics, mating projections are more rounded than wild type PMID:9443897; null, classical genetics, shmooing defects; form rounded or peanut-shaped morphology PMID:11923536
- PEA2 (Pea2p): null, classical genetics, alpha-factor, initiation and termination of mating projection formation is delayed; projections are 60% wider and  PMID:14734532
- RSR1 (Ras family GTPase RSR1): null, classical genetics, shmoo tips are more rounded than in wild type PMID:23200992
- CDC24 (Rho family guanine nucleotide exchange factor CDC24): conditional, classical genetics, semi-permissive temperature (30°C) | alpha-factor, shorter initiation period for mating projection formation PMID:14734532
- FIG1 (Fig1p): null, classical genetics, fewer medium and large sized polarized cells; mating projection tips often broader and less focused PMID:9456310
- SEC4 (Rab family GTPase SEC4): conditional, classical genetics, elevated temperature | alpha-factor (1μM), large misshapen single mating projection, similar to spa2-Δ, that is broader than observed in wt dur PMID:35134079
- BUD6 (formin-mediated actin nucleation enhancer): null, classical genetics, alpha-factor (1μM), increased percentage of cells with a single rather than double projection as observed in wt cells du PMID:35134079; null, classical genetics, α-factor (100μM), mating projections are shorter and broader mating projections after exposure to high concentrations  PMID:38656798; reduction of function, classical genetics, α-factor (100μM), mating projections are shorter and broader mating projections after exposure to high concentrations  PMID:38656798
- HYM1 (Hym1p): null, classical genetics, alpha-factor, only 6% of mutant cells form mating projections compared to 93% of wildtype after 2 hours; majority  PMID:11259593; null, classical genetics, alpha-factor, form broader and less pronounced mating projections than wild-type cells PMID:12972564
